Gene set: Carnitine palmitoyl transferase 1A deficiency ORPHA:156
Species: Homo sapiens
Database: Enrichr library Orphanet Augmented 2021
Set type: genes associated with a disease
Resource: http://www.orphadata.org/

Genes (101):
ABCC3, ABHD14B, ABHD15, ABHD2, AC093162, ADGRE5, AGPAT3, AHNAK, ALDH3B1, ANXA11, ANXA4, APOL1, ARSD, ATL3, ATP8B1, B4GALT1, BCL3, CALCOCO2, CASP4, CASP7, CAT, COMT, CPT1A, CRYBG1, CTDSP1,
CTSA, CTSD, CXCL16, DOCK5, DTX3L, EHBP1L1, ELF4, ENTPD5, EVPL, FAM120A, FBP1, FYCO1, GATA2, GBP3, GSTK1, HFE, IFI35, IFIH1, IL15RA, IRAK4, JADE2, KLF4, LENG9, LRP10, LTBR,
MAN2B2, MAP3K5, MFSD1, MLKL, MR1, MVP, NAAA, NFIC, NFIX, NIPAL2, OAS3, P2RY2, PARP12, PARP9, PCYT1A, PIEZO1, PLP2, PNPO, POLD4, PRR15L, PSD4, RIPK1, RREB1, RUNX1, SAMD9,
SECTM1, SLC8B1, SP100, SQOR, SSH3, STING1, TAPBP, TAPBPL, TCIRG1, TEP1, TGOLN2, TICAM1, TMCO4, TMEM87B, TNFRSF10A, TNFSF13, TRADD, TRIM14, TRIM25, TRIM56, UNC93B1, VDR, ZBTB42, ZBTB7A, ZBTB7B,
ZG16B
